Buchnera aphidicola str. APS (Acyrthosiphon pisum): curated Gene Ontology annotations
Source: UniProt-GOA
Evidence codes: ISS sequence or structural similarity

DNA catabolic process (biological process, GO:0006308)
- sbcB (Exodeoxyribonuclease I): involved in, ISS

L-lysine biosynthetic process (biological process, GO:0009085)
- thrA (Bifunctional aspartokinase/homoserine dehydrogenase): involved in, ISS

L-methionine biosynthetic process (biological process, GO:0071265)
- thrA: involved in, ISS

L-threonine biosynthetic process (biological process, GO:0009088)
- thrA: involved in, ISS

biotin biosynthetic process (biological process, GO:0009102)
- fabI (Enoyl-[acyl-carrier-protein] reductase [NADH] FabI): involved in, ISS

fatty acid elongation (biological process, GO:0030497)
- fabI: involved in, ISS

pentose-phosphate shunt (biological process, GO:0006098)
- gnd (6-phosphogluconate dehydrogenase, decarboxylating): involved in, ISS

porphyrin-containing compound biosynthetic process (biological process, GO:0006779)
- hemW (Heme chaperone HemW): involved in, ISS

cytoplasm (cellular component, GO:0005737)
- pheA (Bifunctional chorismate mutase/prephenate dehydratase): located in, ISS
- BU182 (Alkyl hydroperoxide reductase C): located in, ISS
- fpr (Flavodoxin/ferredoxin--NADP reductase): located in, ISS
- dnaN (Beta sliding clamp): located in, ISS
- rluD (Ribosomal large subunit pseudouridine synthase D): located in, ISS
- suhB (Nus factor SuhB): located in, ISS
- hemW: located in, ISS
- fabB (3-oxoacyl-[acyl-carrier-protein] synthase 1): located in, ISS

plasma membrane (cellular component, GO:0005886)
- yajC (Sec translocon accessory complex subunit YajC): located in, ISS
- BU608 (Ancillary SecYEG translocon subunit): located in, ISS
- glpF (Glycerol uptake facilitator protein): located in, ISS
- ppiD (Periplasmic chaperone PpiD): located in, ISS
- mtlA (PTS system mannitol-specific EIICBA component): located in, ISS

(S)-2-(5-amino-1-(5-phospho-D-ribosyl)imidazole-4-carboxamido) succinate lyase (fumarate-forming) activity (molecular function, GO:0070626)
- purB (Adenylosuccinate lyase): enables, ISS

23S rRNA pseudouridine(1911/1915/1917) synthase activity (molecular function, GO:0160140)
- rluD: enables, ISS

3-oxoacyl-[acyl-carrier-protein] synthase activity (molecular function, GO:0004315)
- fabB: enables, ISS

4 iron, 4 sulfur cluster binding (molecular function, GO:0051539)
- hemW: enables, ISS

5'-3' DNA helicase activity (molecular function, GO:0043139)
- dnaB (Replicative DNA helicase DnaB): enables, ISS

5'-deoxyribose-5-phosphate lyase activity (molecular function, GO:0051575)
- sbcB: enables, ISS

8-oxo-7,8-dihydrodeoxyguanosine triphosphate pyrophosphatase activity (molecular function, GO:0035539)
- mutT (8-oxo-dGTP diphosphatase): enables, ISS

ATP hydrolysis activity (molecular function, GO:0016887)
- dnaC (Replicative helicase loader DnaC): enables, ISS
- dnaB: enables, ISS

FMN adenylyltransferase activity (molecular function, GO:0003919)
- ribF (Bifunctional riboflavin kinase/FMN adenylyltransferase): enables, ISS

N6-(1,2-dicarboxyethyl)AMP AMP-lyase (fumarate-forming) activity (molecular function, GO:0004018)
- purB: enables, ISS

NAD binding (molecular function, GO:0051287)
- gapA (Glyceraldehyde-3-phosphate dehydrogenase): enables, ISS

NAD+ binding (molecular function, GO:0070403)
- thrA: enables, ISS

NADH-dependent peroxiredoxin activity (molecular function, GO:0102039)
- BU182: enables, ISS

aspartate kinase activity (molecular function, GO:0004072)
- thrA: enables, ISS

chorismate mutase activity (molecular function, GO:0004106)
- pheA: enables, ISS

cytochrome bo3 ubiquinol oxidase activity (molecular function, GO:0009486)
- cyoB (Cytochrome bo(3) ubiquinol oxidase subunit 1): enables, ISS

dihydrofolate synthase activity (molecular function, GO:0008841)
- folC (Dihydrofolate synthase/folylpolyglutamate synthase): enables, ISS

dihydrolipoyllysine-residue succinyltransferase activity (molecular function, GO:0004149)
- sucB (Dihydrolipoyllysine-residue succinyltransferase component of 2-oxoglutarate dehydrogenase complex): enables, ISS

enoyl-[acyl-carrier-protein] reductase (NADH) activity (molecular function, GO:0004318)
- fabI: enables, ISS

ferredoxin-NADP+ reductase activity (molecular function, GO:0004324)
- fpr: enables, ISS

glyceraldehyde-3-phosphate dehydrogenase (NAD+) (phosphorylating) activity (molecular function, GO:0004365)
- gapA: enables, ISS

guanine phosphoribosyltransferase activity (molecular function, GO:0052657)
- hpt (Hypoxanthine phosphoribosyltransferase): enables, ISS

homoserine dehydrogenase activity (molecular function, GO:0004412)
- thrA: enables, ISS

hypoxanthine phosphoribosyltransferase activity (molecular function, GO:0004422)
- hpt: enables, ISS

identical protein binding (molecular function, GO:0042802)
- fabI: enables, ISS

inositol monophosphate phosphatase activity (molecular function, GO:0052834)
- suhB: enables, ISS

magnesium ion binding (molecular function, GO:0000287)
- sbcB: enables, ISS

methylenetetrahydrofolate reductase (NADH) activity (molecular function, GO:0106312)
- metF (5,10-methylenetetrahydrofolate reductase): enables, ISS

oxoglutarate dehydrogenase (succinyl-transferring) activity (molecular function, GO:0004591)
- sucA (2-oxoglutarate dehydrogenase E1 component): enables, ISS

peptidoglycan glycosyltransferase activity (molecular function, GO:0008955)
- mrcB (Penicillin-binding protein 1B): enables, ISS

phosphoenolpyruvate-protein phosphotransferase activity (molecular function, GO:0008965)
- ptsI (Phosphoenolpyruvate-protein phosphotransferase): enables, ISS

phosphogluconate dehydrogenase (decarboxylating) activity (molecular function, GO:0004616)
- gnd: enables, ISS

prephenate dehydratase activity (molecular function, GO:0004664)
- pheA: enables, ISS

riboflavin kinase activity (molecular function, GO:0008531)
- ribF: enables, ISS

serine-type D-Ala-D-Ala carboxypeptidase activity (molecular function, GO:0009002)
- mrcB: enables, ISS

single-stranded DNA 3'-5' DNA exonuclease activity (molecular function, GO:0008310)
- sbcB: enables, ISS

single-stranded DNA binding (molecular function, GO:0003697)
- sbcB: enables, ISS

tetrahydrofolylpolyglutamate synthase activity (molecular function, GO:0004326)
- folC: enables, ISS

transaldolase activity (molecular function, GO:0004801)
- tal (Transaldolase): enables, ISS
